TGFBR -> MEF/MYOD/MYOG Signaling
Homo sapiens, Enrichr library Elsevier Pathway Collection

Set type: genes taking part in a curated pathway
Resource: http://www.transgene.ru/disease-pathways/

Genes (27):
DAXX, EP300, GATA2, KAT2B, MAP2K3, MAP2K4, MAP2K5, MAP2K6, MAP3K3, MAP3K5, MAPK14, MAPK7, MEF2A, MEF2C, MEF2D, MYOD1, MYOG, SENP3, SMAD2, SMAD3, SMAD4, TGFB1, TGFB2, TGFB3, TGFBR1,
TGFBR2, TRAF2
